Organism: Homo sapiens
Source: miEAA, NPInter mature

microRNAs (65):
hsa-miR-520d-3p hsa-miR-30c-2-3p hsa-miR-548d-3p hsa-miR-3119 hsa-miR-3188 hsa-miR-410-3p hsa-miR-548c-3p hsa-miR-1249-3p hsa-miR-1236-3p hsa-miR-3185 hsa-miR-488-3p hsa-miR-559 hsa-miR-146a-3p hsa-miR-200c-3p hsa-miR-92b-3p hsa-miR-374b-3p hsa-miR-3197 hsa-miR-92a-1-5p hsa-miR-548l hsa-miR-186-3p hsa-miR-877-3p hsa-miR-548j-5p hsa-miR-196a-3p hsa-miR-600 hsa-miR-224-3p
hsa-miR-548b-3p hsa-miR-4311 hsa-miR-185-3p hsa-miR-548i hsa-miR-589-3p hsa-miR-608 hsa-miR-3065-3p hsa-miR-940 hsa-miR-30d-3p hsa-miR-765 hsa-miR-3173-3p hsa-miR-3154 hsa-miR-449c-3p hsa-miR-548a-5p hsa-miR-146b-3p hsa-miR-1303 hsa-miR-196b-3p hsa-miR-363-3p hsa-miR-3175 hsa-miR-3166 hsa-miR-367-3p hsa-miR-30c-1-3p hsa-miR-30b-3p hsa-miR-1224-3p hsa-miR-30e-3p
hsa-miR-718 hsa-miR-149-3p hsa-miR-3125 hsa-miR-548h-5p hsa-miR-34b-3p hsa-miR-637 hsa-miR-548w hsa-miR-3148 hsa-miR-30a-3p hsa-miR-602 hsa-miR-1972 hsa-miR-32-3p hsa-miR-25-3p hsa-miR-524-3p hsa-miR-4306

microRNA set: HOXB8
